Disease: congenital myopathy 2B
Species: Mus musculus
Database: Alliance of Genome Resources disease annotations
Description: A congenital myopathy that is characterized by severe hypotonia with lack of spontaneous movements and respiratory insufficiency, usually leading to death in infancy or early childhood and that has material basis in homozygous or compound heterozygous mutation in the ACTA1 gene on chromosome 1q42.
Identifier: DOID:0081339
Synonyms: autosomal recessive congenital myopathy 2B; CMYO2B; CMYP2B; congenital myopathy 2B, severe infantile, autosomal recessive
Parent terms: is a autosomal recessive disease; is a congenital myopathy
Evidence codes: IEA electronic annotation

Associated genes (1):
- Acta1 (actin alpha 1, skeletal muscle): implicated via orthology, IEA based on ACTA1 (Hsa)
